Organism: Homo sapiens
Source: Harmonizome dataset GO Molecular Function Annotations
Set type: molecular function
Association: gene-molecular function associations from curated gene annotations
Measurement: association by literature curation

Genes (2):
- OGG1 (8-oxoguanine DNA glycosylase)
- RPS3 (ribosomal protein S3)

Gene list: oxidized purine nucleobase lesion dna n-glycosylase activity
Catalysis of the removal of oxidized purine bases by cleaving the N-C1' glycosidic bond between the oxidized purine and the deoxyribose sugar. The reaction involves the formation of a covalent enzyme-substrate intermediate. Release of the enzyme and free base by a beta-elimination or a beta, gamma-elimination mechanism results in the cleavage of the DNA backbone 3' of the apurinic (AP) site. (Gene Ontology, GO_0008534)
Link: http://amigo.geneontology.org/amigo/term/GO:0008534
